abnormal kidney corticomedullary boundary morphology
Mus musculus, Mouse Genome Informatics, Mammalian Phenotype annotations of single-gene genotypes

any structural anomaly of the region demarcating the renal medulla from the surrounding cortex; end-stage renal failure may be associated with loss of the normal corticomedullary boundary

Identifier: MP:0011376
Synonyms: abnormal kidney corticomedullary border morphology; abnormal kidney corticomedullary boundary zone; abnormal kidney corticomedullary junction; abnormal renal cortico-medullary border morphology; abnormal renal cortico-medullary boundary zone; abnormal renal cortico-medullary junction
Parent terms: is a abnormal kidney morphology
Child terms with annotated genes: kidney corticomedullary cyst (6)

Genes whose perturbation gives this phenotype (11):
- Clcn5 (chloride channel, voltage-sensitive 5): Clcn5<tm1Gug>/Y PMID:11115837
- Mmp14 (matrix metallopeptidase 14 (membrane-inserted)): Mmp14<tm1Ski>/Mmp14<tm1Ski> PMID:20727881
- Cys1 (cystin 1): Cys1<cpk>/Cys1<cpk> PMID:7062441
- Adamts1 (ADAM metallopeptidase with thrombospondin type 1 motif 1): Adamts1<tm1Hku>/Adamts1<tm1Hku> PMID:10811842
- Bcl2 (B cell leukemia/lymphoma 2): Bcl2<tm1Dlo>/Bcl2<tm1Dlo> PMID:8623928
- Crim1 (cysteine rich transmembrane BMP regulator 1): Crim1<Gt(KST264)Byg>/Crim1<Gt(KST264)Byg> PMID:22488641
- Ace (angiotensin I converting enzyme): Ace<tm1Keb>/Ace<tm1Keb> PMID:8642790
- Sdccag8 (serologically defined colon cancer antigen 8): Sdccag8<Gt(OST40418)Lex>/Sdccag8<Gt(OST40418)Lex> PMID:24722439
- Krd (kidney and retinal defects): Krd/Krd<+> PMID:7835879
- Thbs1 (thrombospondin 1): Thbs1<tm1Hyn>/Thbs1<tm1Hyn> PMID:9657149
- Ptgs2 (prostaglandin-endoperoxide synthase 2): Ptgs2<tm1Jed>/Ptgs2<tm1Jed> PMID:7477380

Further genes annotated to more specific terms (4):
Nphp1 Invs Gpc3 Wwtr1
